Apoptotic factor-mediated response
Homo sapiens, miEAA, miRPathDB Reactome mature

microRNAs (15):
hsa-miR-216b-5p, hsa-miR-224-5p, hsa-miR-2861, hsa-miR-34a-5p, hsa-miR-378j, hsa-miR-4506, hsa-miR-4643, hsa-miR-494-3p, hsa-miR-550a-3p, hsa-miR-555, hsa-miR-584-5p, hsa-miR-6076, hsa-miR-6797-3p, hsa-miR-6839-5p, hsa-miR-9-3p
